# fatty acid elongation (GO:0030497)

Organism: Homo sapiens
Source: miEAA, GO Annotations indirect mature

microRNAs (159):
hsa-miR-1-3p, hsa-miR-100-5p, hsa-miR-10b-3p, hsa-miR-1205, hsa-miR-122-5p, hsa-miR-1247-3p, hsa-miR-1273h-3p, hsa-miR-1275, hsa-miR-128-3p, hsa-miR-1285-3p, hsa-miR-132-3p, hsa-miR-1324, hsa-miR-143-5p, hsa-miR-181a-5p, hsa-miR-1827, hsa-miR-1909-3p, hsa-miR-190a-5p, hsa-miR-190b-5p, hsa-miR-1910-3p, hsa-miR-192-5p, hsa-miR-193b-3p, hsa-miR-193b-5p, hsa-miR-196a-3p, hsa-miR-197-3p, hsa-miR-203b-3p,
hsa-miR-205-3p, hsa-miR-20a-3p, hsa-miR-2115-3p, hsa-miR-215-5p, hsa-miR-216b-5p, hsa-miR-2392, hsa-miR-23a-3p, hsa-miR-24-3p, hsa-miR-26b-5p, hsa-miR-29a-5p, hsa-miR-3123, hsa-miR-3135b, hsa-miR-3148, hsa-miR-3166, hsa-miR-3170, hsa-miR-3187-3p, hsa-miR-3187-5p, hsa-miR-3192-3p, hsa-miR-329-3p, hsa-miR-330-3p, hsa-miR-335-5p, hsa-miR-340-3p, hsa-miR-3605-5p, hsa-miR-3612, hsa-miR-362-3p,
hsa-miR-3652, hsa-miR-3663-5p, hsa-miR-3671, hsa-miR-3675-5p, hsa-miR-3689a-5p, hsa-miR-3689b-5p, hsa-miR-3689d, hsa-miR-3689e, hsa-miR-3689f, hsa-miR-378a-5p, hsa-miR-3920, hsa-miR-3929, hsa-miR-411-5p, hsa-miR-4284, hsa-miR-4311, hsa-miR-433-3p, hsa-miR-4430, hsa-miR-4435, hsa-miR-4443, hsa-miR-4478, hsa-miR-4514, hsa-miR-4524b-3p, hsa-miR-4525, hsa-miR-4635, hsa-miR-4645-5p,
hsa-miR-4649-3p, hsa-miR-4665-5p, hsa-miR-4668-5p, hsa-miR-4673, hsa-miR-4680-5p, hsa-miR-4691-5p, hsa-miR-4692, hsa-miR-4701-5p, hsa-miR-4716-5p, hsa-miR-4722-5p, hsa-miR-4723-5p, hsa-miR-4724-5p, hsa-miR-4755-3p, hsa-miR-4762-3p, hsa-miR-4762-5p, hsa-miR-4771, hsa-miR-4781-3p, hsa-miR-4793-5p, hsa-miR-485-5p, hsa-miR-488-3p, hsa-miR-500b-3p, hsa-miR-5010-5p, hsa-miR-504-3p, hsa-miR-5189-5p, hsa-miR-5193,
hsa-miR-5196-3p, hsa-miR-548s, hsa-miR-5680, hsa-miR-5693, hsa-miR-5698, hsa-miR-588, hsa-miR-607, hsa-miR-612, hsa-miR-6131, hsa-miR-6132, hsa-miR-6134, hsa-miR-615-3p, hsa-miR-625-5p, hsa-miR-650, hsa-miR-6501-3p, hsa-miR-6511a-5p, hsa-miR-6515-5p, hsa-miR-652-3p, hsa-miR-660-3p, hsa-miR-661, hsa-miR-665, hsa-miR-6722-3p, hsa-miR-6751-5p, hsa-miR-6752-5p, hsa-miR-6790-3p,
hsa-miR-6792-3p, hsa-miR-6799-5p, hsa-miR-6803-5p, hsa-miR-6808-5p, hsa-miR-6821-3p, hsa-miR-6825-5p, hsa-miR-6827-3p, hsa-miR-6835-5p, hsa-miR-6836-5p, hsa-miR-6842-5p, hsa-miR-6849-3p, hsa-miR-6851-5p, hsa-miR-6855-5p, hsa-miR-6860, hsa-miR-6870-3p, hsa-miR-6870-5p, hsa-miR-6879-3p, hsa-miR-6880-5p, hsa-miR-6884-5p, hsa-miR-6890-5p, hsa-miR-6893-5p, hsa-miR-6894-5p, hsa-miR-7110-5p, hsa-miR-7111-5p, hsa-miR-7158-3p,
hsa-miR-7158-5p, hsa-miR-7160-5p, hsa-miR-744-5p, hsa-miR-766-3p, hsa-miR-766-5p, hsa-miR-92a-3p, hsa-miR-939-3p, hsa-miR-940, hsa-miR-96-5p
